Organism: Homo sapiens
Source: ChEA3 tissue library, ovary
Content: genes co-expressed with the factor in samples of this tissue

Co-expressed genes (300):
RP11-1348G14.7, PRDM11, GIMAP6, WFIKKN2, MEIS3, RP11-432M8.3, CICP17, TUBAP1, NECTIN1, SAPCD2P1, FYB1, RP11-174F8.1, RP11-307E17.11, RP11-973N13.2, TUBB8B, SOX9, NUS1P3, LINGO1, CC2D1B, RNF4, ZNF629, IGKV3D-31, PRKXP1, CLRN1, MKRN2OS,
HNRNPA1P33, CYLC2, RP11-383J24.2, SCRT2, ARSLP1, RP11-321E2.8, ARID3C, CHCHD3P3, PDPK2P, RP11-321E2.9, AIFM3, HNRNPA1P60, RHBDF2, RP11-476I15.6, CHCHD2P2, CACNG3, GOLGA6L11P, PLIN5, TTC9B, CFAP58, AC005014.5, RP11-274J2.1, CROCCP4, BOLA3P3, CPNE2,
EPHB3, RP13-26D14.2, RPL29P24, KCNK10, RP11-646I6.3, ARHGEF1, RBP2, AARS2, RND2, HBM, NAXE, SLC2A10, ARL4AP2, WTIP, H2AC15, PRKCG, IGLVIVOR22-2, ANO7, RP11-321E2.2, POLM, AC009133.23, HNRNPA1P39, CNTFR, ISLR2, PHF21B,
CTC-273B12.7, ZBTB24, CYP4F24P, RHBDL2, LCN12, LDHBP1, LRRC75B, TOM1, RP11-432M8.4, GP5, IGSF9B, H3P4, MBTD1, CIBAR1P1, RP11-104G3.7, HSPA1B, PYCARD, CTC-559E9.9, MAPK11, RP4-796I17.5, RP11-598O12.1, MAPK10, RP11-8L18.3, LRRD1, WDR38,
PPP1R12C, EFL1P1, GPX6, HLA-G, RP11-347H15.6, GOLM2P1, IKBKGP1, SCRG1, HUNK, RP11-330M2.4, PMF1-BGLAP, CCDC22, DNAAF3, KNCN, PGBD5, EMILIN3, MYBBP1A, HNRNPA1P7, RP11-565P22.6, CILK1, C10orf53, ELOVL6, RP11-1023L17.2, SNX25, MARCHF3,
SEPTIN3, ATP6V0A2, IGHV3OR15-7, SALL4P2, SART1, TMCC2, GOLGA6L17P, AC130360.8, DEFA1, GRIK5, RP13-580B18.2, ZDHHC8, RPS27P26, GSTT2, CTD-2574D22.6, MAP4K5, SUSD1, RP11-64B16.2, EXOC3L4, RP11-15J10.8, LZTR1, RP11-428L21.2, DRD4, IQCN, ABTB1,
RP11-511P7.4, FAM78A, TCF20, INSM2, SETD2, TPGS1, NEK8, SLC25A38P1, ADRB3, FOXO3B, ZNRF3, PALD1, SDHAF1, RP11-876N24.1, TAOK2, GGTLC2, MTERF4, AMER1, TEX2, EPHB6, TSSK6, RABEP2, CTC-281F24.3, EIF2B4, NOD1,
KCNH2, SPTBN4, PDZRN3, SPATA20, EIF3K, SKI, CYP4F11, PATL2, TTC22, RPS18P1, CILP, RP11-467J12.3, TFAP2D, AURKC, MEF2D, ANAPC2, RPL29P7, PNMA6B, CD244, STAG3L3, PRPF40B, CASKIN2, RP11-216N14.5, ELN, PDLIM2,
TNS2, WT1, AC009299.5, MRPL53, SLC37A2, LASP1NB, PILRB, KCNJ11, WASH6P, PARP3, DOCK8, RAB1A, FAM185A, LEMD2, GRAMD4P8, NOTCH4, ATP13A2, DTX2P1, GABRB3, PDLIM3, FBXO46, ZFTRAF1, CBX3P1, GAS1, PDE1B,
HSPB1, SARM1, SCUBE2, SH3GL1P3, DNAJC5, RNF166, TEPSIN, RP11-432M8.9, ALDH16A1, UTP3, RP11-139E19.2, CNNM3, CTD-2192J16.24, LRCH3, GMIP, GRM4, SNED1, TNFRSF1A, SOX18, CCDC120, TIMM29, METTL13, SLC30A3, KLHDC4, DZIP1L,
ADGRA2, PKD1P5, KRT8P37, EDF1, PRMT2IP, ENTREP3, RP11-175B9.2, LRTM2, DGKA, AC096582.8, TMEM198B, FZR1, PCDHA8, FAAP100, TMC5, SAP130, TTC7B, MAMLD1, SYT17, RP11-12A20.6, CDK5, NTMT1, PHLDB1, LTBP3, PCNX3,
PIF1, WASH7P, HRK, YY1P1, DCUN1D2, PCDHGB2, STAB1, CYBC1, ABCA2, TNK2, CLPTM1L, RNPEPL1, TYMP, RP5-1057J7.1, SPHK2, TBC1D22A, MED16, RRP7BP, RPL17P1, N4BP1, MYO15B, NINJ2, CTD-2410N18.5, CHST5, SIPA1

Transcription factor: SP2 (Sp2 transcription factor)
